Relations of Homo sapiens FIRRM in curated interaction databases, through Pathway Commons

FIRRM interacts with AFG2B (IntAct/BioGRID) [PMID 26496610]; AGTR1 (BioGRID) [PMID 26186194]; AIFM1 (BioGRID) [PMID 33961781]; ALDH3A2 (IntAct/BioGRID) [PMID 26496610]; APP (BioGRID) [PMID 21832049]; C11orf87 (BioGRID) [PMID 33961781]; C5AR1 (BioGRID) [PMID 33961781]; C5AR2 (IntAct/BioGRID) [PMID 28514442, 33961781]; CCR6 (BioGRID) [PMID 33961781]; CD40 (BioGRID) [PMID 33961781]; CD83 (IntAct/BioGRID) [PMID 28514442, 33961781]; CHRM3 (IntAct/BioGRID) [PMID 28514442, 33961781]; CHRM4 (BioGRID) [PMID 33961781]; CLEC4A (BioGRID) [PMID 33961781]; COMTD1 (BioGRID) [PMID 33961781]; DENND4C (IntAct/BioGRID) [PMID 26496610]; DMC1 (BioGRID) [PMID 29608566]; EDNRB (IntAct/BioGRID) [PMID 28514442, 33961781]; EFNB1 (BioGRID) [PMID 33961781]; EPHA1 (BioGRID) [PMID 33961781]; F2RL1 (BioGRID) [PMID 33961781]; FCGRT (IntAct/BioGRID) [PMID 28514442, 33961781]; FIGNL1 (IntAct/BioGRID) [PMID 26496610, 29608566]; GPR17 (BioGRID) [PMID 33961781]; GPR173 (BioGRID) [PMID 33961781].
FIRRM interacts with GPR182 (BioGRID) [PMID 33961781]; GPR45 (BioGRID) [PMID 33961781]; HIGD1A (BioGRID) [PMID 33961781]; HLA-B (IntAct/BioGRID) [PMID 26186194, 28514442, 33961781]; KIR2DL4 (BioGRID) [PMID 33961781]; LRRC25 (BioGRID) [PMID 33961781]; MACIR (IntAct/BioGRID) [PMID 26496610]; MGARP (BioGRID) [PMID 33961781]; OCIAD1 (BioGRID) [PMID 33961781]; OPALIN (BioGRID) [PMID 33961781]; OPRM1 (IntAct/BioGRID) [PMID 28514442, 33961781]; P2RX2 (BioGRID) [PMID 33961781]; P2RY10 (BioGRID) [PMID 33961781]; P2RY2 (BioGRID) [PMID 33961781]; P2RY8 (BioGRID) [PMID 26186194, 33961781]; P4HA3 (IntAct/BioGRID) [PMID 32296183]; PDCD1 (BioGRID) [PMID 33961781]; PTGER3 (IntAct/BioGRID) [PMID 26186194, 28514442, 33961781]; PTH1R (BioGRID) [PMID 26186194, 33961781]; RAD51 (BioGRID) [PMID 29608566]; S1PR1 (BioGRID) [PMID 33961781]; S1PR4 (BioGRID) [PMID 33961781]; SIGLECL1 (BioGRID) [PMID 33961781]; SLC15A1 (BioGRID) [PMID 33961781]; SLC16A11 (IntAct) [PMID 28666119].
FIRRM interacts with SPINT2 (IntAct/BioGRID) [PMID 26186194, 28514442, 33961781]; TACSTD2 (BioGRID) [PMID 33961781]; TMEM263 (IntAct/BioGRID) [PMID 26496610]; TNFRSF1A (IntAct/BioGRID) [PMID 28514442, 33961781]; TSSC4 (IntAct/BioGRID) [PMID 26496610]; UNC93B1 (IntAct/BioGRID) [PMID 30833792]; VIPR1 (BioGRID) [PMID 33961781]; VIPR2 (IntAct/BioGRID) [PMID 28514442, 33961781].